negative regulation of intrinsic apoptotic signaling pathway in response to osmotic stress (GO:1902219)
Homo sapiens, miEAA, GO Annotations indirect mature

microRNAs (43):
- hsa-miR-4784
- hsa-miR-423-5p
- hsa-miR-6851-3p
- hsa-miR-423-3p
- hsa-miR-6738-5p
- hsa-miR-3184-5p
- hsa-miR-4728-5p
- hsa-miR-1914-3p
- hsa-miR-942-3p
- hsa-miR-6775-3p
- hsa-miR-18a-5p
- hsa-miR-377-5p
- hsa-miR-328-3p
- hsa-miR-193b-3p
- hsa-miR-6086
- hsa-miR-5194
- hsa-miR-16-5p
- hsa-miR-3175
- hsa-miR-30a-5p
- hsa-miR-96-5p
- hsa-miR-7845-5p
- hsa-miR-8085
- hsa-miR-194-3p
- hsa-miR-744-5p
- hsa-miR-320a-3p
- hsa-miR-652-3p
- hsa-miR-877-3p
- hsa-miR-92a-3p
- hsa-miR-1226-5p
- hsa-miR-335-5p
- hsa-miR-100-5p
- hsa-miR-1291
- hsa-miR-3173-5p
- hsa-miR-124-3p
- hsa-miR-191-5p
- hsa-miR-6834-5p
- hsa-miR-155-5p
- hsa-miR-6731-5p
- hsa-miR-6734-5p
- hsa-miR-4475
- hsa-miR-6799-3p
- hsa-miR-125b-5p
- hsa-miR-3150b-3p
